Hypomenorrhea
Homo sapiens, Harmonizome dataset DisGeNET Gene-Phenotype Associations

Link: https://www.disgenet.org/browser/0/1/0/C0020624
Set type: phenotype
Association: gene-phenotype associations curated from genetic association studies
Measurement: genetic association by data aggregation from genome-wide association and other genetic association studies

Genes (20):
CFP, CLOCK, CRY1, ENPEP, EPO, GCG, GNAQ, HTR7, IRS2, LEP, LIFR, NPSR1, OPN5, PER2, PER3, PNPLA6, PVALB, REM1, SOCS3, TH
